Organism: Homo sapiens
Source: DisGeNET, all sources
Class: Disease or Syndrome

Score below 0.1, mostly text-mined (18):
SLC27A4, ISYNA1, AHR, CAD, CALM1, CALM2, CALM3, KRIT1, FGF7, IFNG, IKBKB, IL6, IL10, IL17A, IDO1, TNF, TNFRSF1A, CAMKMT

Disease: Idiopathic pneumonia syndrome
UMLS: C1504431
